Organism: Bacillus subtilis 168
Source: iModulonDB, dataset modulome
Method: independent component analysis of an RNA expression compendium
Expression variance explained: 1.18%

Member genes:
- csfB (BSU_00240): inhibitor of [[protein|SigG ]]and [[protein|3CB24D493B3282278B7DC61CE3C793DFA815F9E2]] [Function unknown]
- yabG (BSU_00430): protease [Function unknown]
- ybaK (BSU_01520): sporulation protein [Function unknown]
- ydeA (BSU_05110): glyoxalase III-like enzyme [Function unknown]
- thiL (BSU_05900): thiamine-monophosphate kinase [Coenzyme transport and metabolism]
- tsaE (BSU_05910): protein kinase involved in tRNA modification [Function unknown]
- tsaB (BSU_05920): tRNA modification enzyme [Post-translational modification, protein turnover, and chaperones]
- ydiD (BSU_05930): unknown [Transcription]
- tsaD (BSU_05940): tRNA modification enzyme [Post-translational modification, protein turnover, and chaperones]
- ydzV (BSU_06049): unknown
- ydjN (BSU_06260): unknown [Intracellular trafficking and secretion]
- yecA (BSU_06550): unknown [Amino acid transport and metabolism]
- yefC (BSU_06750): unknown [Replication, recombination and repair]
- yfmO (BSU_07400): unknown [Amino acid transport and metabolism]
- yflS (BSU_07570): malate transporter [Inorganic ion transport and metabolism]
- queG (BSU_08910): epoxyqueuosine reductase [Energy production and conversion]
- yhbB (BSU_08920): amidase [Function unknown]
- yhaX (BSU_09830): spore coat protein [Function unknown]
- yitF (BSU_10970): unknown
- yitG (BSU_10980): unknown [Amino acid transport and metabolism]
- yjzC (BSU_11260): unknown [Function unknown]
- yjbA (BSU_11410): unknown [Function unknown]
- xkdA (BSU_12500): unknown [Amino acid transport and metabolism]
- ohrA (BSU_13140): peroxiredoxin [Post-translational modification, protein turnover, and chaperones]
- ykzD (BSU_13290): unknown
- pfeT (BSU_13850): Fe2+ efflux pump [Inorganic ion transport and metabolism]
- darB (BSU_14130): c-di-AMP binding protein [Function unknown]
- ykuS (BSU_14200): unknown [Function unknown]
- smc (BSU_15940): chromosome condensation and segregation SMC protein [Cell cycle control and cell division]
- ftsY (BSU_15950): signal recognition particle [Intracellular trafficking and secretion]
- ylqD (BSU_16010): unknown [Function unknown]
- rimM (BSU_16020): 16S rRNA processing protein, RNase [Translation, ribosomal structure and biogenesis]
- trmD (BSU_16030): tRNA methyltransferase [Translation, ribosomal structure and biogenesis]
- polC (BSU_16580): DNA polymerase III (alpha subunit) [Replication, recombination and repair]
- ylxS (BSU_16590): unknown [Function unknown]
- nusA (BSU_16600): transcription elongation factor [Transcription]
- ylxR (BSU_16610): unknown [Transcription]
- rplGA (BSU_16620): unknown [Translation, ribosomal structure and biogenesis]
- infB (BSU_16630): initiation factor IF-2 [Translation, ribosomal structure and biogenesis]
- ylxP (BSU_16640): unknown [Function unknown]
- rbfA (BSU_16650): ribosome-binding factor A [Translation, ribosomal structure and biogenesis]
- truB (BSU_16660): tRNA pseudouridine 5S synthase [Translation, ribosomal structure and biogenesis]
- ylxY (BSU_16700): unknown [Carbohydrate transport and metabolism]
- mlpA (BSU_16710): specific processing protease [Function unknown]
- ymxH (BSU_16720): sporulation protein [Function unknown]
- ymfD (BSU_16825): bacillibactin exporter
- spoVK (BSU_17420): unknown [Post-translational modification, protein turnover, and chaperones]
- ccdA (BSU_17930): thiol-disulfide oxidoreductase [Post-translational modification, protein turnover, and chaperones]
- sspN (BSU_18020): small acid-soluble spore protein (minor)
- yoaB (BSU_18540): 2-oxoglutarate permease (proton symporter) [Amino acid transport and metabolism]
- yoaC (BSU_18550): unknown [Carbohydrate transport and metabolism]
- yodL (BSU_19640): modulator of MreB activity [Function unknown]
- yodM (BSU_19650): minor undecaprenyl pyrophosphate phosphatase [Lipid transport and metabolism]
- yopB (BSU_20950): unknown
- yonP (BSU_21030): unknown
- ypnP (BSU_21710): putative damage inducible, Na+ driven multidrug efflux pump
- ypiP (BSU_21850): unknown [RNA processing and modification]
- bpsA (BSU_22050): type III polyketide synthase [Secondary metabolite biosynthesis, transport, and catabolism]
- ypvA (BSU_22150): unknown [Transcription]
- yptA (BSU_22160): unknown
- ypsC (BSU_22170): 23S rRNA methyltransferase [Replication, recombination and repair]
- ypoC (BSU_22330): unknown [Function unknown]
- nth (BSU_22340): endonuclease III [Replication, recombination and repair]
- dnaD (BSU_22350): initiation of chromosome replication [Replication, recombination and repair]
- ypiF (BSU_22570): unknown [Function unknown]
- seaA (BSU_22850): unknown [Function unknown]
- yphA (BSU_22860): unknown
- yqjC (BSU_23930): unknown [Amino acid transport and metabolism]
- yqjB (BSU_23940): putative L,D-transpeptidase [Function unknown]
- spoIVB (BSU_24230): serine protease [Cell wall/membrane/envelope biogenesis]
- ahrC (BSU_24250): transcriptional regulator (ArgR family) [Transcription]
- gcvPA (BSU_24560): glycine decarboxylase (subunit 1) [Amino acid transport and metabolism]
- spoIIIL (BSU_24660): component of the [[protein|SpoIIIA]]-[[protein|3282D2C25468776881778006F182FCF322C4821D]] trans-envelope complex [Function unknown]
- comGG (BSU_24670): minor pseudopilin
- comGF (BSU_24680): DNA transport machinery
- comGE (BSU_24690): minor pseudopilin [Intracellular trafficking and secretion]
- comGD (BSU_24700): minor pseudopilin
- comGC (BSU_24710): major pseudopilin [Intracellular trafficking and secretion]
- comGB (BSU_24720): DNA transport machinery [Cell motility]
- comGA (BSU_24730): traffic ATPase [Cell motility]
- comEA (BSU_25590): membrane DNA receptor [Replication, recombination and repair]
- yqzI (BSU_25850): unknown
- yqbJ (BSU_26090): unknown
- yqbE (BSU_26140): unknown [Function unknown]
- yqbD (BSU_26150): unknown
- yqbB (BSU_26170): unknown [Function unknown]
- yqbA (BSU_26180): unknown
- yqaT (BSU_26190): unknown
- cypA (BSU_26740): cytochrome P450-like enzyme
- yrdD/2 (BSU_26749): unknown
- yrdD (BSU_26750): unknown
- sacC (BSU_27030): levanase [Carbohydrate transport and metabolism]
- BSU_27035: hypothetical protein
- levG (BSU_27040): fructose-specific fructose-specific [[category|SW 1.2.2|PTS]], EIID component [Carbohydrate transport and metabolism]
- levF (BSU_27050): fructose-specific [[category|SW 1.2.2|PTS]], EIIC component [Carbohydrate transport and metabolism]
- levE (BSU_27060): fructose-specific [[category|SW 1.2.2|PTS]], EII component [Carbohydrate transport and metabolism]
- levD (BSU_27070): fructose-specific [[category|SW 1.2.2|PTS]], EIIA component [Carbohydrate transport and metabolism]
- comC (BSU_28070): processing protease [Cell motility]
- spoVID (BSU_28110): spore coat morphogenetic protein [Cell wall/membrane/envelope biogenesis]
- lonB (BSU_28210): Lon-like ATP-dependent protease [Replication, recombination and repair]
- leuD (BSU_28250): 3-isopropylmalate dehydratase (small subunit) [Amino acid transport and metabolism]
- leuC (BSU_28260): 3-isopropylmalate dehydratase (large subunit) [Amino acid transport and metabolism]
- leuB (BSU_28270): 3-isopropylmalate dehydrogenase [Energy production and conversion]
- leuA (BSU_28280): 2-isopropylmalate synthase [Amino acid transport and metabolism]
- ilvC (BSU_28290): ketol-acid reductoisomerase (2,3-dihydroxy-3-methylbutanoate, 2-acetolactate) [Amino acid transport and metabolism]
- ilvH (BSU_28300): acetolactate synthase (small subunit) [Amino acid transport and metabolism]
- ilvB (BSU_28310): acetolactate synthase (large subunit) [Amino acid transport and metabolism]
- dnaB (BSU_28990): initiation of chromosome replication/ membrane attachment protein [Replication, recombination and repair]
- moaB (BSU_29460): unknown [Coenzyme transport and metabolism]
- ytzL (BSU_30739): unknown [Function unknown]
- glgC (BSU_30970): glucose-1-phosphate adenylyltransferase [Carbohydrate transport and metabolism]
- glgB (BSU_30980): 1,4-alpha-glucan branching enzyme [Carbohydrate transport and metabolism]
- thiT (BSU_30990): S protein of thiamine [SW|ECF transporter] [Function unknown]
- yubD (BSU_31130): unknown [Inorganic ion transport and metabolism]
- yuxL (BSU_32230): unknown [Amino acid transport and metabolism]
- frlO (BSU_32600): aminosugar [SW|ABC transporter] (binding protein) [Carbohydrate transport and metabolism]
- frlB (BSU_32610): fructoselysine-6-P-glycosidase [Cell wall/membrane/envelope biogenesis]
- yvsH (BSU_33330): putative lysine transporter [Amino acid transport and metabolism]
- azoR2 (BSU_33540): azoreductase [Lipid transport and metabolism]
- yvbW (BSU_34010): putative leucine permease
- sacB (BSU_34450): levansucrase [Cell wall/membrane/envelope biogenesis]
- yviE (BSU_35390): unknown [Function unknown]
- comFA (BSU_35470): ATP-binding protein [Replication, recombination and repair]
- ssbB (BSU_36310): single-strand DNA-binding protein [Replication, recombination and repair]
- ywhH (BSU_37480): unknown [Function unknown]
- rocD (BSU_40340): ornithine transaminase [Amino acid transport and metabolism]
- yyzO (BSU_40359): unknown
- BSU_40358: hypothetical protein
- exoA (BSU_40880): apurinic/apyrimidinic endonuclease [Replication, recombination and repair]

iModulon: ComK/LevR/NusA iModulon
Regulator: ComK or LevR or NusA
Category: Cellular Processes
Overlap with the known regulon: precision 19%, recall 35%
